Organism: Arabidopsis thaliana
Source: Plant Cistrome DAP-seq (O'Malley et al. 2016) (part 1 of 2)
Assay: DAP-seq on native, methylated leaf genomic DNA
Peaks: 9550
Target rule: peak summit from 1,000 bp upstream to 200 bp downstream of the gene start

Genes with a peak near their start (3473):
4CL8, A/N-InvC, A/N-InvF, AAC1, AAO3, AAP1, AAP5, AAP8, AAR3, AATP1, ABAP1, ABCA3, ABCB19, ABCB28, ABCB29, ABCC1, ABCD1, ABCG10, ABCG2, ABCG3, ABCG31, ABCI8, ABF1, ABF2, ABF4,
ABI2, ABO5, ABS2, ACA10, ACA8, ACBP5, ACD32.1, ACHT2, ACO1, ACP3, ACR1, ACR12, ACR4, ACR5, ACS, ACT1, ADC2, ADF5, ADL6, ADNT1, ADS2, ADSS, ADT4, AFO, AFP3,
AGAL1, AGC2-1, AGL102, AGL18, AGL20, AGL23, AGL34, AGL36, AGL38, AGL42, AGL53, AGL54, AGL6, AGL80, AGL86, AGL90, AGL93, AGL98, AGO2, AGP20, AGP22, AGP24, AGP31, AGP9, AGT3,
AIF1, AILP1, AK-HSDH II, ALA1, AlaAT1, ALD1, ALDH10A9, ALDH12A1, ALDH3F1, ALDH3H1, ALDH5F1, ALDH6B2, ALIS5, ALL1, ALN, ALP, ALPHA DOX2, ALY1, ALY4, AMSH1, AMT1;2, AMT2, ANAC026, AOP1, AOS,
AP1, APD1, APG8A, APK2A, APR1, APRL4, APRL6, APRR2, APS1, APS4, APT2, ARA-2, ARAB-1, ARC3, ARF17, ARFB1B, ARI15, ARI7, ARI9, ARLA1D, ARR4, ARV2, ASAT1, ASE2, ASG1,
ASG8, ASL1, ASL15, AST56, ASY1, AT-HSFB2B, AT1G01390, AT1G01471, AT1G01490, AT1G01640, AT1G02290, AT1G02300, AT1G02330, AT1G02420, AT1G02540, AT1G02550, AT1G02660, AT1G02670, AT1G02760, AT1G03640, AT1G03760, AT1G04150, AT1G04360, AT1G04430, AT1G04570,
AT1G04770, AT1G05250, AT1G05291, AT1G05330, AT1G05370, AT1G05550, AT1G05562, AT1G05577, AT1G06050, AT1G06060, AT1G06090, AT1G06470, AT1G06480, AT1G06700, AT1G06860, AT1G06925, AT1G06930, AT1G07040, AT1G07050, AT1G07135, AT1G07190, AT1G07680, AT1G07690, AT1G07700, AT1G08032,
AT1G08035, AT1G08390, AT1G09010, AT1G09245, AT1G09680, AT1G09920, AT1G10000, AT1G10140, AT1G10280, AT1G10350, AT1G10410, AT1G10690, AT1G11145, AT1G11160, AT1G11170, AT1G11210, AT1G11362, AT1G11620, AT1G11660, AT1G11925, AT1G11950, AT1G11990, AT1G12000, AT1G12030, AT1G12080,
AT1G12120, AT1G12170, AT1G12180, AT1G12660, AT1G12663, AT1G13130, AT1G13160, AT1G13190, AT1G13360, AT1G13390, AT1G13609, AT1G13720, AT1G13930, AT1G13940, AT1G14260, AT1G14460, AT1G14470, AT1G14600, AT1G14686, AT1G14688, AT1G14940, AT1G15015, AT1G15060, AT1G15125, AT1G15590,
AT1G15620, AT1G15680, AT1G16260, AT1G16270, AT1G16750, AT1G16840, AT1G17150, AT1G17410, AT1G17450, AT1G17540, AT1G17545, AT1G17665, AT1G17940, AT1G18130, AT1G18735, AT1G18850, AT1G19160, AT1G19170, AT1G19320, AT1G19370, AT1G19400, AT1G19410, AT1G19740, AT1G19900, AT1G19960,
AT1G20030, AT1G20070, AT1G20240, AT1G20250, AT1G20490, AT1G20640, AT1G20690, AT1G20735, AT1G20790, AT1G20795, AT1G20920, AT1G20940, AT1G21010, AT1G21530, AT1G21670, AT1G21680, AT1G21695, AT1G21810, AT1G21830, AT1G21835, AT1G22000, AT1G22030, AT1G22120, AT1G22180, AT1G22250,
AT1G22570, AT1G22630, AT1G22670, AT1G22767, AT1G23037, AT1G23205, AT1G23510, AT1G23724, AT1G24220, AT1G24250, AT1G24300, AT1G24405, AT1G25240, AT1G25300, AT1G25370, AT1G25480, AT1G26090, AT1G26130, AT1G26410, AT1G26420, AT1G26430, AT1G26580, AT1G26590, AT1G26610, AT1G26620,
AT1G26797, AT1G26916, AT1G26920, AT1G27220, AT1G27240, AT1G27530, AT1G27540, AT1G27820, AT1G28060, AT1G28100, AT1G28140, AT1G28150, AT1G28190, AT1G28305, AT1G28310, AT1G28610, AT1G28630, AT1G28680, AT1G29010, AT1G29020, AT1G29090, AT1G29110, AT1G29357, AT1G29520, AT1G30240,
AT1G30280, AT1G30350, AT1G30710, AT1G30740, AT1G31040, AT1G31090, AT1G31270, AT1G31319, AT1G31440, AT1G31500, AT1G31510, AT1G31530, AT1G31772, AT1G31850, AT1G31990, AT1G32020, AT1G32030, AT1G32090, AT1G32190, AT1G32520, AT1G32650, AT1G32660, AT1G32690, AT1G32710, AT1G32860,
AT1G32928, AT1G33050, AT1G33260, AT1G33320, AT1G33330, AT1G33760, AT1G33770, AT1G33940, AT1G34041, AT1G34042, AT1G34220, AT1G34280, AT1G34360, AT1G34570, AT1G34844, AT1G35035, AT1G35040, AT1G35150, AT1G35183, AT1G35461, AT1G35510, AT1G35630, AT1G36060, AT1G36150, AT1G36320,
AT1G36350, AT1G36510, AT1G36675, AT1G36940, AT1G42525, AT1G42960, AT1G42980, AT1G43000, AT1G43140, AT1G44050, AT1G44080, AT1G44094, AT1G44180, AT1G44835, AT1G44890, AT1G45100, AT1G45160, AT1G45163, AT1G45165, AT1G45207, AT1G45229, AT1G45242, AT1G45244, AT1G46840, AT1G47300,
AT1G47330, AT1G47410, AT1G47470, AT1G47540, AT1G47730, AT1G47810, AT1G47830, AT1G47940, AT1G47980, AT1G48070, AT1G48080, AT1G48090, AT1G48195, AT1G48330, AT1G48490, AT1G48560, AT1G48745, AT1G48820, AT1G49180, AT1G49200, AT1G49220, AT1G49360, AT1G49460, AT1G49560, AT1G49580,
AT1G49700, AT1G49900, AT1G49952, AT1G49960, AT1G50000, AT1G50040, AT1G50050, AT1G50410, AT1G50660, AT1G50760, AT1G50790, AT1G50950, AT1G50970, AT1G51090, AT1G51240, AT1G51350, AT1G51355, AT1G51610, AT1G51790, AT1G51900, AT1G51910, AT1G51930, AT1G52140, AT1G52191, AT1G52200,
AT1G52342, AT1G52343, AT1G52347, AT1G52360, AT1G52370, AT1G52490, AT1G52615, AT1G52618, AT1G52695, AT1G52710, AT1G52720, AT1G52750, AT1G52780, AT1G52857, AT1G52860, AT1G52870, AT1G52950, AT1G53010, AT1G53039, AT1G53050, AT1G53100, AT1G53110, AT1G53163, AT1G53250, AT1G53265,
AT1G53282, AT1G53325, AT1G53330, AT1G53400, AT1G53420, AT1G53440, AT1G53450, AT1G53460, AT1G53635, AT1G54020, AT1G54217, AT1G54320, AT1G54410, AT1G54420, AT1G54520, AT1G54640, AT1G54740, AT1G54775, AT1G54920, AT1G55000, AT1G55207, AT1G56030, AT1G56270, AT1G56300, AT1G56380,
AT1G56385, AT1G56400, AT1G56418, AT1G56520, AT1G56610, AT1G56620, AT1G56660, AT1G57590, AT1G57710, AT1G57777, AT1G57780, AT1G57790, AT1G58050, AT1G58055, AT1G58060, AT1G58070, AT1G59550, AT1G59790, AT1G59833, AT1G59835, AT1G60000, AT1G60240, AT1G60505, AT1G60610, AT1G60680,
AT1G60890, AT1G61060, AT1G61065, AT1G61080, AT1G61095, AT1G61097, AT1G61160, AT1G61260, AT1G61670, AT1G61750, AT1G62070, AT1G62240, AT1G62270, AT1G62310, AT1G62610, AT1G62770, AT1G62880, AT1G62950, AT1G63105, AT1G63220, AT1G63380, AT1G63480, AT1G63720, AT1G63810, AT1G63855,
AT1G63880, AT1G63950, AT1G64150, AT1G64380, AT1G64420, AT1G64430, AT1G64470, AT1G64710, AT1G64820, AT1G64870, AT1G65200, AT1G65210, AT1G65352, AT1G65481, AT1G65483, AT1G65810, AT1G65950, AT1G66060, AT1G66235, AT1G66290, AT1G66310, AT1G66320, AT1G66460, AT1G66530, AT1G66620,
AT1G66830, AT1G66855, AT1G66930, AT1G67025, AT1G67325, AT1G67330, AT1G67390, AT1G67460, AT1G67470, AT1G67510, AT1G68250, AT1G68260, AT1G68390, AT1G68430, AT1G68490, AT1G68500, AT1G68552, AT1G68568, AT1G68820, AT1G68935, AT1G69090, AT1G69250, AT1G69360, AT1G69510, AT1G69572,
AT1G69610, AT1G69650, AT1G69818, AT1G69825, AT1G69828, AT1G70020, AT1G70040, AT1G70110, AT1G70120, AT1G70150, AT1G70200, AT1G70430, AT1G70640, AT1G70650, AT1G70770, AT1G70780, AT1G70782, AT1G70820, AT1G70880, AT1G70944, AT1G71000, AT1G71140, AT1G71360, AT1G71450, AT1G71460,
AT1G71480, AT1G71910, AT1G72080, AT1G72090, AT1G72130, AT1G72270, AT1G73200, AT1G73210, AT1G73325, AT1G73602, AT1G73940, AT1G74490, AT1G74830, AT1G74929, AT1G74940, AT1G75140, AT1G75180, AT1G75190, AT1G75370, AT1G75510, AT1G75640, AT1G75650, AT1G75670, AT1G75710, AT1G75770,
AT1G75800, AT1G75920, AT1G76140, AT1G76210, AT1G76270, AT1G76350, AT1G76360, AT1G76510, AT1G76590, AT1G76705, AT1G76728, AT1G76954, AT1G77020, AT1G77145, AT1G77160, AT1G77220, AT1G77600, AT1G77650, AT1G77780, AT1G78010, AT1G78500, AT1G78720, AT1G78840, AT1G79150, AT1G79720,
AT1G80400, AT1G80850, AT2G01023, AT2G01240, AT2G01250, AT2G01300, AT2G01330, AT2G01818, AT2G01913, AT2G02490, AT2G02515, AT2G02590, AT2G02700, AT2G02720, AT2G02770, AT2G02870, AT2G02880, AT2G03010, AT2G03230, AT2G03310, AT2G03320, AT2G03380, AT2G03550, AT2G03565, AT2G03640,
AT2G03930, AT2G03955, AT2G04045, AT2G04046, AT2G04100, AT2G04115, AT2G04360, AT2G04370, AT2G04500, AT2G04520, AT2G04700, AT2G04750, AT2G04850, AT2G04860, AT2G04870, AT2G04925, AT2G04930, AT2G05350, AT2G05410, AT2G05420, AT2G05632, AT2G05635, AT2G06040, AT2G06090, AT2G06541,
AT2G07020, AT2G07760, AT2G10537, AT2G11522, AT2G11891, AT2G12400, AT2G12475, AT2G12900, AT2G12935, AT2G13510, AT2G13720, AT2G14045, AT2G14290, AT2G14700, AT2G14710, AT2G14835, AT2G15000, AT2G15010, AT2G15260, AT2G15292, AT2G15318, AT2G15325, AT2G15340, AT2G15440, AT2G15555,
AT2G15560, AT2G15740, AT2G15950, AT2G15960, AT2G16005, AT2G16050, AT2G16220, AT2G16225, AT2G16300, AT2G16365, AT2G16460, AT2G16490, AT2G16505, AT2G16620, AT2G17240, AT2G17525, AT2G17785, AT2G17860, AT2G17880, AT2G17920, AT2G18070, AT2G18220, AT2G18590, AT2G18610, AT2G18620,
AT2G18670, AT2G18830, AT2G18840, AT2G19146, AT2G19150, AT2G19240, AT2G19320, AT2G19360, AT2G19400, AT2G19410, AT2G19582, AT2G19802, AT2G19870, AT2G19970, AT2G19980, AT2G20010, AT2G20070, AT2G20270, AT2G20330, AT2G20350, AT2G20360, AT2G20420, AT2G20595, AT2G20597, AT2G20616,
AT2G20618, AT2G20670, AT2G20780, AT2G20784, AT2G21010, AT2G21120, AT2G21130, AT2G21210, AT2G21235, AT2G21340, AT2G21520, AT2G21560, AT2G21580, AT2G21930, AT2G22030, AT2G22050, AT2G22145, AT2G22482, AT2G22720, AT2G22750, AT2G22790, AT2G22905, AT2G22930, AT2G22942, AT2G22955,
AT2G23060, AT2G23067, AT2G23093, AT2G23230, AT2G23348, AT2G23390, AT2G23672, AT2G23690, AT2G23790, AT2G23900, AT2G23910, AT2G23970, AT2G24030, AT2G24230, AT2G24240, AT2G24285, AT2G24290, AT2G24470, AT2G24480, AT2G24550, AT2G24670, AT2G24693, AT2G24800, AT2G24810, AT2G24860,
AT2G24870, AT2G24880, AT2G24950, AT2G25185, AT2G25190, AT2G25310, AT2G25330, AT2G25450, AT2G25730, AT2G26030, AT2G26050, AT2G26360, AT2G26370, AT2G26470, AT2G26790, AT2G26800, AT2G26940, AT2G27080, AT2G27180, AT2G27200, AT2G27260, AT2G27500, AT2G27505, AT2G27535, AT2G27660,
AT2G27780, AT2G27930, AT2G27950, AT2G28040, AT2G28080, AT2G28220, AT2G28330, AT2G28510, AT2G28671, AT2G28870, AT2G29060, AT2G29260, AT2G29800, AT2G29970, AT2G30020, AT2G30032, AT2G30160, AT2G30190, AT2G30220, AT2G30300, AT2G30660, AT2G30690, AT2G30720, AT2G31005, AT2G31010,
AT2G31040, AT2G31140, AT2G31370, AT2G31390, AT2G31432, AT2G31480, AT2G31490, AT2G31730, AT2G32110, AT2G32210, AT2G32280, AT2G32315, AT2G32430, AT2G32520, AT2G33160, AT2G33280, AT2G33400, AT2G33410, AT2G33620, AT2G33760, AT2G33830, AT2G34030, AT2G34140, AT2G34700, AT2G34890,
AT2G34990, AT2G35155, AT2G35250, AT2G35260, AT2G36090, AT2G36110, AT2G36220, AT2G36320, AT2G36325, AT2G36410, AT2G36630, AT2G36695, AT2G36724, AT2G36950, AT2G36970, AT2G37140, AT2G37200, AT2G37220, AT2G37370, AT2G37478, AT2G37480, AT2G37520, AT2G37530, AT2G37580, AT2G37585,
AT2G37610, AT2G37890, AT2G38390, AT2G38510, AT2G38610, AT2G39920, AT2G39980, AT2G40008, AT2G40081, AT2G40130, AT2G40240, AT2G40350, AT2G40360, AT2G40480, AT2G40560, AT2G40570, AT2G40620, AT2G40630, AT2G40745, AT2G40935, AT2G41170, AT2G41190, AT2G41200, AT2G41415, AT2G41670,
AT2G41705, AT2G41930, AT2G42040, AT2G42340, AT2G42350, AT2G42460, AT2G42660, AT2G42710, AT2G42760, AT2G42990, AT2G43440, AT2G43445, AT2G43535, AT2G44010, AT2G44140, AT2G44250, AT2G44290, AT2G44320, AT2G44330, AT2G45020, AT2G45180, AT2G45360, AT2G45850, AT2G46060, AT2G46140,
AT2G46230, AT2G46493, AT2G46540, AT2G46550, AT2G46560, AT2G46572, AT2G46580, AT2G46620, AT2G46630, AT2G47090, AT2G47390, AT2G47440, AT2G47870, AT2G47880, AT3G01085, AT3G01190, AT3G01202, AT3G01230, AT3G01270, AT3G01310, AT3G01750, AT3G01850, AT3G01860, AT3G01940, AT3G01950,
AT3G01960, AT3G02120, AT3G02250, AT3G02290, AT3G02840, AT3G03272, AT3G03440, AT3G03826, AT3G03852, AT3G03970, AT3G03980, AT3G04010, AT3G04020, AT3G04540, AT3G04545, AT3G04550, AT3G04732, AT3G04840, AT3G05050, AT3G05130, AT3G05193, AT3G05220, AT3G05440, AT3G05470, AT3G05830,
AT3G05858, AT3G05932, AT3G05937, AT3G06000, AT3G06145, AT3G06150, AT3G06180, AT3G06410, AT3G06660, AT3G07830, AT3G07840, AT3G08610, AT3G08620, AT3G08870, AT3G08880, AT3G09540, AT3G09550, AT3G10030, AT3G10035, AT3G10040, AT3G10116, AT3G10185, AT3G10310, AT3G10460, AT3G10770,
AT3G10780, AT3G10970, AT3G10974, AT3G11130, AT3G11500, AT3G11505, AT3G11590, AT3G11591, AT3G11690, AT3G11780, AT3G11800, AT3G11850, AT3G11860, AT3G12020, AT3G12640, AT3G12710, AT3G12830, AT3G12915, AT3G13000, AT3G13120, AT3G13226, AT3G13228, AT3G13370, AT3G13610, AT3G14030,
AT3G14172, AT3G14320, AT3G14452, AT3G14820, AT3G15251, AT3G15440, AT3G15450, AT3G15720, AT3G15740, AT3G15750, AT3G15830, AT3G15900, AT3G15960, AT3G16010, AT3G16020, AT3G16040, AT3G16180, AT3G16280, AT3G16310, AT3G16432, AT3G16510, AT3G16560, AT3G16712, AT3G17225, AT3G17230,
AT3G17250, AT3G17261, AT3G17265, AT3G18020, AT3G18060, AT3G18410, AT3G18580, AT3G18770, AT3G18840, AT3G19010, AT3G19274, AT3G19320, AT3G19330, AT3G19360, AT3G19430, AT3G20015, AT3G20030, AT3G20300, AT3G20362, AT3G20365, AT3G20450, AT3G20590, AT3G20640, AT3G21140, AT3G21330,
AT3G21338, AT3G21410, AT3G21450, AT3G21490, AT3G21650, AT3G21680, AT3G21770, AT3G21805, AT3G21910, AT3G21970, AT3G22080, AT3G22090, AT3G22150, AT3G22230, AT3G22260, AT3G22345, AT3G22421, AT3G22490, AT3G22710, AT3G22850, AT3G23060, AT3G23145, AT3G23170, AT3G23270, AT3G23605,
AT3G23910, AT3G24210, AT3G24240, AT3G24510, AT3G24513, AT3G24535, AT3G24670, AT3G24690, AT3G24870, AT3G25090, AT3G25120, AT3G25270, AT3G25280, AT3G25410, AT3G25640, AT3G25727, AT3G25805, AT3G25810, AT3G26510, AT3G26511, AT3G26590, AT3G26750, AT3G26782, AT3G26880, AT3G26910,
AT3G27090, AT3G27210, AT3G27320, AT3G27350, AT3G27425, AT3G27680, AT3G27809, AT3G27831, AT3G27870, AT3G27880, AT3G27930, AT3G28020, AT3G28120, AT3G28270, AT3G28310, AT3G28440, AT3G28480, AT3G28550, AT3G28570, AT3G28640, AT3G28680, AT3G28710, AT3G28715, AT3G28880, AT3G28925,
AT3G28940, AT3G29000, AT3G29075, AT3G29152, AT3G29300, AT3G29385, AT3G29635, AT3G30390, AT3G30456, AT3G30460, AT3G30778, AT3G30840, AT3G30845, AT3G31430, AT3G32940, AT3G42155, AT3G42160, AT3G42390, AT3G42570, AT3G42780, AT3G42800, AT3G42970, AT3G43240, AT3G43402, AT3G43410,
AT3G43670, AT3G43710, AT3G43722, AT3G43740, AT3G43750, AT3G43833, AT3G43880, AT3G43930, AT3G44091, AT3G44100, AT3G44280, AT3G44330, AT3G44710, AT3G44980, AT3G45200, AT3G45210, AT3G45242, AT3G45243, AT3G45275, AT3G45430, AT3G45500, AT3G45525, AT3G45570, AT3G45620, AT3G45670,
AT3G45673, AT3G45740, AT3G46390, AT3G46400, AT3G46470, AT3G46630, AT3G46666, AT3G46700, AT3G46960, AT3G47010, AT3G47020, AT3G47080, AT3G47160, AT3G47580, AT3G47680, AT3G47800, AT3G47910, AT3G47920, AT3G48490, AT3G48640, AT3G48745, AT3G48860, AT3G49070, AT3G49300, AT3G49307,
AT3G49520, AT3G49550, AT3G49560, AT3G49710, AT3G49770, AT3G49890, AT3G50020, AT3G50040, AT3G50120, AT3G50123, AT3G50570, AT3G50580, AT3G50590, AT3G50764, AT3G50940, AT3G51090, AT3G51230, AT3G51320, AT3G51325, AT3G51400, AT3G51620, AT3G51700, AT3G51720, AT3G52800, AT3G52941,
AT3G52950, AT3G53250, AT3G53680, AT3G53930, AT3G53990, AT3G54410, AT3G54570, AT3G54580, AT3G55020, AT3G55060, AT3G55070, AT3G55290, AT3G55410, AT3G55566, AT3G55573, AT3G55580, AT3G55795, AT3G55870, AT3G56050, AT3G56320, AT3G56330, AT3G56880, AT3G57120, AT3G57160, AT3G57440,
AT3G57620, AT3G57770, AT3G58060, AT3G58080, AT3G58290, AT3G58300, AT3G58560, AT3G58580, AT3G58676, AT3G58690, AT3G58730, AT3G58795, AT3G59110, AT3G59120, AT3G59240, AT3G59340, AT3G59350, AT3G59430, AT3G59480, AT3G59490, AT3G59750, AT3G60380, AT3G60440, AT3G60680, AT3G60700,
AT3G60750, AT3G60910, AT3G60961, AT3G60980, AT3G61080, AT3G61118, AT3G61160, AT3G61180, AT3G61500, AT3G61571, AT3G61720, AT3G61770, AT3G62010, AT3G62060, AT3G62160, AT3G62320, AT3G62350, AT3G62499, AT3G62500, AT3G62540, AT3G62550, AT3G62940, AT3G63006, AT4G00070, AT4G00238,
AT4G00893, AT4G00895, AT4G00920, AT4G01000, AT4G01090, AT4G01240, AT4G01575, AT4G01670, AT4G02733, AT4G02750, AT4G02910, AT4G03150, AT4G03410, AT4G03565, AT4G03600, AT4G03610, AT4G03740, AT4G04190, AT4G04745, AT4G04775, AT4G04985, AT4G05060, AT4G05070, AT4G05071, AT4G05150,
AT4G05220, AT4G05230, AT4G05460, AT4G07390, AT4G07675, AT4G08028, AT4G08035, AT4G08190, AT4G08230, AT4G08310, AT4G08406, AT4G08530, AT4G08850, AT4G08869, AT4G08874, AT4G08875, AT4G09070, AT4G09090, AT4G09110, AT4G09150, AT4G09300, AT4G09360, AT4G09420, AT4G09462, AT4G09840,
AT4G09850, AT4G10080, AT4G10110, AT4G10112, AT4G10130, AT4G10140, AT4G10150, AT4G10160, AT4G10500, AT4G10600, AT4G10620, AT4G10695, AT4G10730, AT4G10820, AT4G10870, AT4G10890, AT4G11000, AT4G11190, AT4G11270, AT4G11655, AT4G11770, AT4G11930, AT4G11970, AT4G11985, AT4G12070,
AT4G12140, AT4G12290, AT4G12382, AT4G12405, AT4G12500, AT4G12750, AT4G12760, AT4G12825, AT4G12900, AT4G12930, AT4G12940, AT4G12980, AT4G13000, AT4G13010, AT4G13040, AT4G13060, AT4G13100, AT4G13245, AT4G13360, AT4G13370, AT4G13490, AT4G13505, AT4G13580, AT4G13690, AT4G13780,
AT4G13790, AT4G13840, AT4G13968, AT4G13970, AT4G14020, AT4G14103, AT4G14160, AT4G14200, AT4G14260, AT4G14270, AT4G14305, AT4G14403, AT4G14720, AT4G14740, AT4G14780, AT4G14810, AT4G14815, AT4G14820, AT4G15040, AT4G15061, AT4G15080, AT4G15420, AT4G15450, AT4G15610, AT4G15640

Regulon: AT4G01280 binding targets
Family: MYBrelated
Product: Homeodomain-like superfamily protein
GEO sample: GSM1925514
